endocytic vesicle
Sus scrofa, Gene Ontology annotations

A membrane-bounded intracellular vesicle formed by invagination of the plasma membrane around an extracellular substance. Endocytic vesicles fuse with early endosomes to deliver the cargo for further sorting.

Identifier: GO:0030139
Synonyms: endocytotic transport vesicle; endocytotic vesicle
Parent terms: is a cytoplasmic vesicle
Child terms with annotated genes: endocytic vesicle membrane (65); clathrin-coated endocytic vesicle (18); phagocytic vesicle (91); endocytic vesicle lumen (1)
Aspect: cellular component
Evidence codes: IBA biological aspect of ancestor; IDA direct assay; IEA electronic annotation; ISS sequence or structural similarity

Genes annotated directly (7):
- ANG (angiogenin): located in, ISS; IEA
- ARF6 (ADP ribosylation factor 6): is active in, IBA | located in, ISS; IEA
- DPP4 (dipeptidyl peptidase 4): located in, ISS; IEA
- LPAR2 (lysophosphatidic acid receptor 2): colocalizes with, IEA
- MYO6 (myosin VI): is active in, IBA | colocalizes with, IDA PMID:12857860
- RALA (RAS like proto-oncogene A): colocalizes with, IEA
- SIGLEC1 (sialic acid binding Ig like lectin 1): located in, IDA (part of alveolar macrophage) PMID:12857889; IDA (part of alveolar macrophage) PMID:21359217

Genes annotated directly: is active in, IBA (14):
- AMN (amnion associated transmembrane protein)
- EHD1 (EH domain containing 1)
- EHD2 (EH domain containing 2)
- EHD3 (EH domain containing 3)
- EHD4 (EH domain containing 4)
- GAPVD1 (GTPase activating protein and VPS9 domains 1)
- HEATR5B (HEAT repeat containing 5B)
- RAB11FIP3 (RAB11 family interacting protein 3)
- RAB20 (RAB20, member RAS oncogene family)
- RAB24 (RAB24, member RAS oncogene family)
- RABGEF1 (RAB guanine nucleotide exchange factor 1)
- RINL (Ras and Rab interactor like)
- STAM2 (signal transducing adaptor molecule 2)
- VPS9D1 (VPS9 domain containing 1)

Genes annotated directly: is active in, IBA | located in, IEA (5):
RAB5A, RAB5B, RABEP1, RAPGEF6, RIN3

Genes annotated directly: located in, IEA (24):
- ABCA1 (ATP binding cassette subfamily A member 1)
- AMOT (angiomotin)
- ARRB2 (arrestin beta 2)
- AVPR1A (vasopressin receptor 1A)
- AVPR2 (vasopressin receptor 2)
- DAB2IP (DAB2 interacting protein)
- DYSF (dysferlin)
- ECPAS (Ecm29 proteasome adaptor and scaffold)
- EGFR (epidermal growth factor receptor)
- FLOT2 (flotillin 2)
- HYAL2 (hyaluronidase 2)
- IGF2R (insulin like growth factor 2 receptor)
- ITSN1 (intersectin 1)
- KIF5B (kinesin family member 5B)
- LOC100521743 (cubilin-like)
- LRP2 (LDL receptor related protein 2)
- PIK3C2B (phosphatidylinositol-4-phosphate 3-kinase catalytic subunit type 2 beta)
- PLD1 (phospholipase D1)
- RAB13 (RAB13, member RAS oncogene family)
- RAB17 (RAB17, member RAS oncogene family)
- RAPGEF2 (Rap guanine nucleotide exchange factor 2)
- SPHK1 (sphingosine kinase 1)
- TF (transferrin)
- VAMP4 (vesicle associated membrane protein 4)

Further genes annotated to more specific terms (106):
TLR7, CDC42EP4, LMBRD1, CSF3R, CORO1A, VPS26B, AMBRA1, SRGAP2, K7GLN3, PPP1R21, PIP4P2, TCIRG1, INPP5F, STXBP4, AP2A1, SLC9A9, RAB14, SYK, PIP4P1, SLA-2, CTSS, ADAM8, PIKFYVE, RILP, SLC15A2,
DYNC1LI1, RAB7A, RAB22A, STX12, SLC11A1, RAB10, RAB9B, STON2, STX4, AP2S1, RAB32, RAB7B, MTOR, LOC100513601, RAB8A, RAB9A, ATG14, SLA-6, RAB23, AP2B1, ACTG1, SLAMF1, LOC100626428, CLCN3, SLA-7,
SLC18A3, RAB11B, LOC100622718, INPP5B, RAB31, WAS, CSF3, SLA-8, ZDHHC5, AP2A2, EPS15, SLA-1, RAB43, CTLA4, AP2M1, SLC48A1, RAB39A, UVRAG, DNAJC27, MPEG1, RAB11A, CEMIP, CLTC, DNM3, PIK3C3,
CDC42EP2, TLR8, RAB29, RAB34, OCRL, DNM2, TYRP1, TLR9, SLA-3, MYO1E, RAB38, LRRK2, RAB8B, BECN1, A0A8W4FLU3, SCIMP, STXBP3, RAB11FIP5, TBC1D5, MPO, TAPBP, LAMP2, UNC93B1, SYT7, TLR2,
STXBP2, ZYX, LAMP1, APPL2, CDC42, HVCN1
